# NONO (non-POU domain containing octamer binding) (part 3 of 5)

Organism: Homo sapiens
Source: GTRD 20.06
Method: at least one ChIP-seq meta-cluster of the factor in the promoter, -1000 to +100 bp from the transcription start site

Bound genes, continued:
EPCAM, EPCIP-AS1, EPDR1, EPG5, EPHA1, EPHA2, EPHB2, EPHB4, EPHB6, EPHX1, EPHX2, EPM2A, EPM2A-DT, EPM2AIP1, EPN1, EPN2, EPO, EPOR, EPPK1, EPRS1, EPS15, EPS15L1, EPS8, EPS8L1, EPS8L2,
EPS8L3, ERAL1, ERAP1, ERBB2, ERBB3, ERBIN, ERC1, ERCC1, ERCC2, ERCC3, ERCC4, ERCC5, ERCC6, ERCC6L, ERCC6L2, ERCC6L2-AS1, ERCC8, EREG, ERF, ERG28, ERGIC1, ERGIC2, ERGIC3, ERH, ERI1,
ERI2, ERI3, ERICH1, ERICH6, ERICH6-AS1, ERLEC1, ERLIN1, ERLIN2, ERLN, ERMAP, ERMARD, ERMP1, ERN1, ERO1A, ERO1B, ERP29, ERP44, ERRFI1, ERV3-1, ERVK3-1, ESAM, ESAM-AS1, ESCO1, ESCO2, ESD,
ESF1, ESPN, ESPNL, ESR2, ESRP2, ESRRA, ESS2, ESYT1, ESYT2, ESYT3, ETAA1, ETF1, ETFA, ETFB, ETFBKMT, ETFDH, ETFRF1, ETHE1, ETNK1, ETNK1-DT, ETNK2, ETNPPL, ETS1, ETS2, ETV1,
ETV2, ETV3, ETV4, ETV5, ETV6, EVA1A, EVA1B, EVC, EVI5, EVL, EVPL, EWSR1, EXD1, EXD2, EXD3, EXO1, EXO5, EXOC1, EXOC2, EXOC3, EXOC3L4, EXOC4, EXOC5, EXOC6, EXOC6B,
EXOC7, EXOC8, EXOG, EXOSC1, EXOSC10, EXOSC2, EXOSC3, EXOSC4, EXOSC5, EXOSC6, EXOSC7, EXOSC8, EXOSC9, EXT1, EXT2, EXTL1, EXTL2, EXTL3, EXTL3-AS1, EYA3, EZH1, EZH2, EZR, F10, F11,
F11R, F12, F2, F2R, F2RL1, F2RL3, F3, F7, F8, FA2H, FAABTP, FAAH, FAAP100, FAAP20, FAAP24, FABP1, FABP3, FABP5, FABP5P3, FADD, FADS1, FADS2, FADS3, FAF1, FAF2,
FAHD1, FAHD2A, FAHD2B, FAIM, FALEC, FAM107B, FAM110A, FAM110B, FAM111A, FAM111A-DT, FAM111B, FAM114A1, FAM114A2, FAM117A, FAM117B, FAM120A, FAM120AOS, FAM120B, FAM120C, FAM124B, FAM131A, FAM131B-AS2, FAM131C, FAM133B, FAM135A,
FAM135A-AS1, FAM13A, FAM13B, FAM149B1, FAM151B-DT, FAM156A, FAM161A, FAM161B, FAM162A, FAM168A, FAM168B, FAM169A, FAM171A1, FAM171A2, FAM171B, FAM174A, FAM174A-DT, FAM174B, FAM174C, FAM181A, FAM181A-AS1, FAM184A, FAM185A, FAM187A, FAM193A,
FAM193B, FAM199X, FAM204A, FAM20A, FAM20B, FAM20C, FAM216A, FAM217B, FAM219A, FAM219B, FAM21EP, FAM220A, FAM222A, FAM222B, FAM227A, FAM227B, FAM228B, FAM229B, FAM230E, FAM234A, FAM234B, FAM241A, FAM241B, FAM24B, FAM32A,
FAM3A, FAM3B, FAM3C, FAM43A, FAM43B, FAM47E, FAM47E-STBD1, FAM50A, FAM53A, FAM53B, FAM66C, FAM76A, FAM76B, FAM78A, FAM78B, FAM86B1, FAM86B2, FAM86C1P, FAM86C2P, FAM86DP, FAM86EP, FAM86FP, FAM86GP, FAM86HP, FAM86JP,
FAM86KP, FAM86MP, FAM89B, FAM8A1, FAM91A1, FAN1, FANCA, FANCB, FANCD2, FANCE, FANCG, FANCI, FANCL, FANK1, FAR1, FAR2, FARP1, FARP2, FARS2, FARSA, FARSB, FAS, FASN, FASTK, FASTKD1,
FASTKD2, FASTKD3, FASTKD4, FASTKD5, FAT1, FAU, FAUP4, FAXDC2, FBF1, FBH1, FBL, FBLIM1, FBLN1, FBRS, FBRSL1, FBXL12, FBXL13, FBXL14, FBXL16, FBXL17, FBXL18, FBXL19, FBXL19-AS1, FBXL2, FBXL20,
FBXL22, FBXL3, FBXL4, FBXL5, FBXL6, FBXL8, FBXL9P, FBXO10, FBXO11, FBXO15, FBXO17, FBXO2, FBXO21, FBXO22, FBXO24, FBXO25, FBXO28, FBXO3, FBXO30, FBXO31, FBXO32, FBXO33, FBXO34, FBXO34-AS1, FBXO36,
FBXO38, FBXO4, FBXO41, FBXO42, FBXO43, FBXO44, FBXO45, FBXO46, FBXO48, FBXO5, FBXO6, FBXO7, FBXO8, FBXO9, FBXW11, FBXW2, FBXW5, FBXW7, FBXW8, FBXW9, FCF1, FCGRT, FCHO1, FCHO2, FCHSD1,
FCHSD2, FCSK, FDFT1, FDPS, FDX2, FDXR, FECH, FEM1A, FEM1B, FEN1, FER, FER1L4, FERMT1, FERMT2, FERRY3, FES, FGA, FGB, FGD2, FGD4, FGD5-AS1, FGD6, FGF11, FGF2, FGF9,
FGFR1, FGFR1OP2, FGFR2, FGFR3, FGFR4, FGFRL1, FGG, FGGY, FGL1, FH, FHDC1, FHIP1A, FHIP1A-DT, FHIP1B, FHIP2A, FHIP2B, FHIT, FHL1P1, FHL2, FHL3, FHOD1, FIBCD1, FIBP, FICD, FIG4,
FIGN, FIGNL1, FIGNL2-DT, FILIP1, FILIP1L, FIP1L1, FIRRE, FIRRM, FIS1, FITM2, FIZ1, FJX1, FKBP10, FKBP14, FKBP15, FKBP1A, FKBP1B, FKBP2, FKBP3, FKBP4, FKBP5, FKBP7, FKBP9, FKRP, FKTN,
FKTN-AS1, FLCN, FLG-AS1, FLII, FLJ13224, FLJ30679, FLJ38576, FLJ46284, FLNA, FLNB, FLNC, FLNC-AS1, FLOT1, FLOT2, FLT3LG, FLVCR1, FLVCR1-DT, FLVCR2, FLYWCH1, FLYWCH2, FMC1, FMC1-LUC7L2, FMNL1, FMNL2, FMNL3,
FMO5, FMR1, FMR1-AS1, FN1, FN3K, FN3KRP, FNBP1, FNBP1L, FNBP4, FNDC3A, FNDC3B, FNDC4, FNIP1, FNIP2, FNTA, FNTB, FO704657.1, FOCAD, FOCAD-AS1, FOS, FOSB, FOSL1, FOSL2, FOXA1, FOXA2,
FOXA3, FOXC1, FOXD3, FOXD3-AS1, FOXJ2, FOXJ3, FOXK1, FOXK2, FOXL2, FOXL2NB, FOXM1, FOXN2, FOXN3, FOXO1, FOXO3, FOXO4, FOXP1, FOXP4, FOXP4-AS1, FOXQ1, FOXRED1, FOXRED2, FPGS, FPGT, FPGT-TNNI3K,
FRA10AC1, FRAS1, FRAT1, FRAT2, FREM1, FRG1, FRG1-DT, FRG1BP, FRG1CP, FRG1HP, FRG1JP, FRK, FRMD3, FRMD3-AS1, FRMD4B, FRMD5, FRMD6, FRMD6-AS1, FRMD8, FRRS1, FRS2, FRS3, FRY, FSAF1, FSCN1,
FSD1, FSD1L, FSIP1, FSIP2, FST, FSTL3, FTCD, FTCDNL1, FTH1, FTL, FTO, FTSJ1, FTSJ3, FTX, FUBP3, FUCA1, FUCA2, FUNDC1, FUNDC2, FUOM, FURIN, FUS, FUT4, FUT6, FUT8,
FUZ, FXN, FXR1, FXR2, FXYD2, FYB2, FYCO1, FYN, FYRD1, FYTTD1, FZD1, FZD3, FZD4, FZD4-DT, FZD5, FZD6, FZD7, FZD8, FZD9, FZR1, G0S2, G2E3, G3BP1, G3BP2, G6PC3,
G6PD, GAA, GAB1, GAB2, GABARAP, GABARAPL1, GABARAPL2, GABBR1, GABPA, GABPB1, GABRE, GABRQ, GADD45A, GADD45B, GADD45G, GADD45GIP1, GAK, GAL3ST1, GALC, GALE, GALK1, GALK2, GALM, GALNS, GALNT1,
GALNT10, GALNT11, GALNT12, GALNT13, GALNT2, GALNT4, GALNT6, GALNT7-DT, GALT, GAMT, GAN, GANAB, GANC, GAPDH, GAPVD1, GAR1, GAR1-DT, GAREM1, GAREM2, GARIN5A, GARNL3, GARRE1, GARS1, GART, GAS2,
GAS2L1, GAS2L3, GAS5, GASK1B, GASK1B-AS1, GATA2, GATA4, GATA6, GATA6-AS1, GATAD1, GATAD2A, GATAD2B, GATB, GATC, GATD1, GATD1-DT, GATD3, GATM, GBA1, GBA1LP, GBA2, GBF1, GBGT1, GBX1, GCA,
GCAT, GCC2, GCC2-AS1, GCDH, GCFC2, GCH1, GCHFR, GCKR, GCLC, GCLM, GCN1, GCNT1, GDAP1, GDAP2, GDE1, GDF11, GDF15, GDF5, GDF9, GDI1, GDI2, GDPD1, GDPD5, GDPGP1, GEMIN2,
GEMIN4, GEMIN5, GEMIN6, GEMIN7, GEMIN8, GEN1, GET1, GET3, GET4, GFER, GFI1, GFI1B, GFM1, GFM2, GFOD1, GFOD2, GFOD3P, GFPT1, GFUS, GGA2, GGA3, GGCT, GGCTP1, GGCX, GGH,
GGNBP2, GGPS1, GGT1, GGT7, GHDC, GHRL, GID4, GID8, GIGYF2, GIHCG, GIN1, GINS1, GINS2, GINS3, GINS4, GIPC1, GIPC3, GIT1, GIT2, GJB1, GJC2, GJC3, GK, GK5, GKAP1,
GLA, GLB1, GLB1L, GLCCI1, GLCE, GLDC, GLE1, GLG1, GLI4, GLIPR2, GLIS2, GLIS2-AS1, GLMN, GLMP, GLO1, GLOD4, GLRX, GLRX2, GLRX3, GLRX5, GLS, GLS2, GLT8D1, GLT8D2, GLTC1,
GLTP, GLTPD2, GLUD1, GLUD1P2, GLUD1P3, GLUD2, GLUL, GLYCTK, GLYR1, GMCL1, GMDS, GMDS-DT, GMEB1, GMEB2, GMFB, GMFG, GMIP, GMNC, GMNN, GMPPA, GMPPB, GMPR, GMPR2, GMPS, GNA11,
GNA12, GNA13, GNA15-DT, GNAI1, GNAI2, GNAI3, GNAL, GNAQ, GNAS, GNAT2, GNAZ, GNB1, GNB1-DT, GNB1L, GNB2, GNB4, GNB5, GNE, GNG10, GNG3, GNG4, GNG5, GNG7, GNL1, GNL2,
GNL3, GNL3L, GNMT, GNPAT, GNPDA1, GNPDA2, GNPNAT1, GNPTAB, GNPTG, GNRHR2, GNS, GOLGA1, GOLGA2, GOLGA3, GOLGA4, GOLGA4-AS1, GOLGA5, GOLGA7, GOLGA8A, GOLGA8B, GOLGB1, GOLIM4, GOLM2, GOLPH3, GOLPH3L,
GOLT1B, GON4L, GON7, GOPC, GORAB, GORAB-AS1, GORASP1, GORASP2, GOSR1, GOSR2, GOT1, GOT1-DT, GOT2, GP6, GPAA1, GPALPP1, GPAM, GPANK1, GPAT3, GPAT4, GPATCH11, GPATCH2, GPATCH2L, GPATCH3, GPATCH4,
GPATCH8, GPBP1, GPBP1L1, GPC1, GPC2, GPC3, GPCPD1, GPD1, GPD1L, GPER1, GPHA2, GPHN, GPHRA, GPHRB, GPI, GPKOW, GPLD1, GPN1, GPN2, GPN3, GPR107, GPR108, GPR137, GPR137C, GPR143,
GPR146, GPR153, GPR155, GPR157, GPR160, GPR176, GPR176-DT, GPR180, GPR19, GPR199P, GPR3, GPR35, GPR39, GPR83, GPRC5C, GPRC5D-AS1, GPRIN1, GPS1, GPS2, GPSM2, GPSM3, GPT, GPT2, GPX1, GPX2,
GPX3, GPX4, GPX7, GRAMD1A, GRAMD2B, GRAMD4, GRB10, GRB14, GRB2, GRB7, GREB1, GRHL1, GRHPR, GRINA, GRIPAP1, GRK2, GRK3, GRK3-AS1, GRK4, GRK5, GRK6, GRN, GRPEL1, GRPEL2, GRSF1,
GRTP1, GRWD1, GSAP, GSDMA, GSDMD, GSDME, GSE1, GSEC, GSK3A, GSK3B, GSK3B-DT, GSKIP, GSN, GSPT1, GSR, GSS, GSTA4, GSTCD, GSTK1, GSTM1, GSTM2, GSTM3, GSTM4, GSTO1, GSTO2,
GSTP1, GSTZ1, GTF2A1, GTF2A1-AS1, GTF2A2, GTF2B, GTF2E1, GTF2E2, GTF2F1, GTF2F2, GTF2H1, GTF2H2C, GTF2H3, GTF2H4, GTF2H5, GTF2I, GTF2IP12, GTF2IP4, GTF2IRD1, GTF2IRD1P1, GTF2IRD2, GTF3A, GTF3C1, GTF3C2, GTF3C2-AS2,
GTF3C3, GTF3C4, GTF3C5, GTF3C6, GTF3C6P3, GTPBP1, GTPBP2, GTPBP3, GTPBP4, GTPBP6, GTPBP8, GTSE1, GTSE1-DT, GUCD1, GUF1, GUK1, GUSB, GUSBP1, GUSBP11, GUSBP2, GUSBP5, GVQW3, GXYLT1, GXYLT2, GYG1,
GYG2, GYS1, GZF1, H1-0, H1-10, H1-2, H1-3, H1-4, H1-5, H1-9P, H2AC11, H2AC12, H2AC13, H2AC15, H2AC16, H2AC17, H2AC20, H2AC21, H2AC25, H2AC4, H2AC6, H2AC7, H2AC8, H2AC9P, H2AJ,
H2AX, H2AZ1, H2AZ2, H2AZ2-DT, H2BC11, H2BC12, H2BC13, H2BC15, H2BC17, H2BC18, H2BC21, H2BC26, H2BC3, H2BC4, H2BC7, H2BC8, H2BC9, H3-3A, H3-3B, H3C1, H3C10, H3C12, H3C13, H3C4, H4C11,
H4C12, H4C16, H4C2, H4C4, H4C5, H4C7, H4C8, H6PD, HAAO, HABP4, HACD1, HACD2, HACD3, HACE1, HACL1, HACL2, HADH, HADHA, HADHB, HAGH, HAGHL, HAP1, HAPLN1, HAPSTR1, HAPSTR2,
HAR1B, HARBI1, HARS1, HARS2, HAS3, HASPIN, HAT1, HAUS1, HAUS2, HAUS3, HAUS4, HAUS5, HAUS5-DT, HAUS7, HAUS8, HAVCR2, HAX1, HBA1, HBE1, HBEGF, HBG2, HBP1, HBQ1, HBS1L, HCCS,
HCCS-DT, HCFC1, HCFC1R1, HCFC2, HCG15, HCG18, HCG25, HCG27, HCG9, HCN3, HCP5, HDAC1, HDAC10, HDAC11, HDAC2, HDAC3, HDAC4, HDAC4-AS1, HDAC5, HDAC6, HDAC7, HDDC2, HDDC3, HDGF, HDGFL2,
HDGFL3, HDHD2, HDHD3, HDHD5, HDHD5-AS1, HDIP1, HDLBP, HEATR1, HEATR5A, HEATR5A-DT, HEATR5B, HEATR6, HEBP1, HEBP2, HECA, HECTD1, HECTD2, HECTD3, HECTD4, HECW1, HEG1, HELB, HELLS, HELQ, HELZ2,
HEMK1, HEMK2, HERC1, HERC2, HERC2P2, HERC3, HERC4, HERC6, HERPUD1, HERPUD2, HERPUD2-AS1, HES1, HES2, HES4, HES6, HEXA, HEXA-AS1, HEXB, HEXD, HEXIM1, HEXIM2, HEXIM2-AS2, HEY1, HEY2, HEY2-AS1,
HEYL, HFE, HFM1, HGD, HGFAC, HGH1, HGS, HGSNAT, HHAT, HHEX, HIBADH, HIBCH, HIC1, HID1, HIF1A, HIF1A-AS3, HIF1AN, HIGD1A, HIGD2A, HIGD2B, HIKESHI, HILPDA, HILPDA-AS1, HINFP, HINT1,
HINT2, HINT3, HIP1, HIP1R, HIPK1, HIPK1-AS1, HIPK2, HIPK3, HIRA, HIRIP3, HISLA, HIST1H3B, HIST1H3C, HIVEP1, HIVEP2, HIVEP3, HJURP, HK1, HK2, HK2-DT, HKDC1, HLA-A, HLA-C, HLA-DMA, HLA-E,
HLA-F-AS1, HLA-H, HLA-K, HLCS, HLCS-AS1, HLF, HLTF, HLX, HLX-AS1, HM13, HM13-AS1, HMBOX1, HMBS, HMCES, HMG20A, HMGA1, HMGA2, HMGB1, HMGB2, HMGB3, HMGB3P22, HMGCL, HMGCR, HMGCS1, HMGN1,
HMGN2, HMGN3, HMGN4, HMGN5, HMGXB3, HMGXB4, HMMR, HMOX1, HMOX2, HMX3, HNF1A, HNF1A-AS1, HNF1B, HNF4A, HNF4G, HNMT, HNRNPA0, HNRNPA1, HNRNPA2B1, HNRNPA3, HNRNPAB, HNRNPC, HNRNPD, HNRNPDL, HNRNPF,
HNRNPH1, HNRNPH3, HNRNPK, HNRNPL, HNRNPLL, HNRNPM, HNRNPR, HNRNPU, HNRNPUL1, HNRNPUL2, HNRNPUL2-BSCL2, HOGA1, HOMER1, HOMER2, HOMER3, HOMEZ, HOOK1, HOOK2, HOOK3, HOXA4, HOXA5, HOXC-AS1, HOXC6, HOXC9, HOXD1,
HOXD3, HP1BP3, HPCAL1, HPD, HPF1, HPN, HPR, HPRT1, HPS1, HPS3, HPS4, HPS5, HPS6, HPX, HRAS, HRC, HRK, HROB, HS1BP3, HS1BP3-IT1, HS2ST1, HS3ST3A1, HS3ST3B1, HS3ST5, HS6ST1,
HSBP1, HSBP1L1, HSCB, HSD11B1-AS1, HSD11B1L, HSD11B2, HSD17B1, HSD17B1-AS1, HSD17B10, HSD17B11, HSD17B12, HSD17B2, HSD17B4, HSD17B6, HSD17B7, HSD17B8, HSD3B7, HSDL1, HSDL2, HSF1, HSF2, HSF2BP, HSF4, HSH2D, HSP90AA1,
HSP90AB1, HSP90B1, HSPA12A, HSPA12A-AS1, HSPA13, HSPA14, HSPA1A, HSPA1B, HSPA1L, HSPA2, HSPA2-AS1, HSPA4, HSPA4L, HSPA5, HSPA5-DT, HSPA6, HSPA8, HSPA9, HSPB1, HSPB6, HSPB9, HSPBAP1, HSPBP1, HSPD1, HSPE1,
HSPE1-MOB4, HSPG2, HSPH1, HTATIP2, HTATSF1, HTD2, HTR7, HTR7P1, HTRA2, HTT, HTT-AS, HUS1, HUWE1, HYAL1, HYAL2, HYAL3, HYCC1, HYCC2, HYKK, HYLS1, HYMAI, HYOU1, HYPK, IAH1, IARS1,
IARS2, IBA57, IBA57-DT, IBTK, ICA1, ICA1L, ICAM1, ICAM3, ICAM4, ICAM4-AS1, ICAM5, ICE1, ICE2, ICMT, ICMT-DT, ID1, ID2, ID2-AS1, ID3, IDE, IDH1, IDH1-AS1, IDH2, IDH3A, IDH3B,
IDH3G, IDI1, IDNK, IDS, IDUA, IER2, IER3, IER3IP1, IER5, IER5L, IFFO1, IFFO2, IFI27L1, IFI30, IFI35, IFIT5, IFITM3, IFNAR1, IFNAR2, IFNGR1, IFNGR2, IFNLR1, IFRD1, IFRD2, IFT122,
IFT140, IFT172, IFT20, IFT22, IFT25, IFT38, IFT52, IFT54, IFT56, IFT57, IFT70A, IFT70B, IFT74, IFT74-AS1, IFT80, IFT88, IFTAP, IGBP1, IGDCC3, IGDCC4, IGF1R, IGF2, IGF2-AS, IGF2BP1, IGF2BP2,
IGF2BP3, IGF2R, IGFALS, IGFBP1, IGFBP3, IGFBP4, IGFBP6, IGFL4, IGFLR1, IGHMBP2, IGLV2-14, IGLV6-57, IGLVI-42, IGLVV-66, IGSF8, IHH, IK, IKBKB, IKBKB-DT, IKBKE, IKBKG, IKZF1, IKZF2, IKZF4, IKZF5,
IL10RA, IL10RB, IL11RA, IL12A, IL12A-AS1, IL13RA1, IL15RA, IL17D, IL17RA, IL17RB, IL17RC, IL17RD, IL17RE, IL18R1, IL1R1, IL1RAP, IL1RN, IL22RA1, IL23A, IL23R, IL32, IL4I1, IL4R, IL5, IL5RA,
IL6R, IL6ST, IL6ST-DT, ILDR2, ILF2, ILF3, ILF3-DT, ILK, ILKAP, ILRUN, ILRUN-AS1, IMMP1L, IMMP2L, IMMT, IMP3, IMP4, IMPA1, IMPA2, IMPACT, IMPDH1, IMPDH2, INAFM1, INAVA, INCA1, INCENP,
INF2, ING1, ING2, ING2-DT, ING3, ING4, ING5, INHA, INHBE, INIP, INKA1, INKA2, INKA2-AS1, INO80, INO80C, INO80D, INO80E, INPP1, INPP4A, INPP5A, INPP5B, INPP5D, INPP5E, INPP5F, INPP5K,
INPPL1, INSIG1, INSIG1-DT, INSIG2, INSR, INTS1, INTS10, INTS11, INTS12, INTS13, INTS14, INTS15, INTS2, INTS3, INTS4, INTS5, INTS6, INTS6-AS1, INTS6L, INTS6L-AS1, INTS7, INTS8, INTS9, INTU, INVS,
IP6K1, IP6K2, IPMK, IPO11, IPO13, IPO4, IPO5, IPO7, IPO8, IPO9, IPO9-AS1, IPPK, IQANK1, IQCB1, IQCC, IQCE, IQCH, IQCH-AS1, IQCK, IQCN, IQGAP1, IQGAP2, IQSEC1, IRAG1-AS1, IRAK1,
IRAK1BP1, IRAK2, IRAK4, IREB2, IRF1, IRF2, IRF2-DT, IRF2BP1, IRF2BP2, IRF2BPL, IRF3, IRF5, IRF7, IRF9, IRGQ, IRS1, IRS2, IRX3, ISCA1, ISCA2, ISCU, ISG15, ISG20, ISG20L2, ISL2,
ISLR2, ISM1, ISM2, ISOC1, ISOC2, IST1, ISY1, ISY1-RAB43, ISYNA1, ITCH, ITFG1, ITFG2, ITFG2-AS1, ITGA1, ITGA2, ITGA2B, ITGA6, ITGA7, ITGA9-AS1, ITGAE, ITGAV, ITGB1, ITGB1-DT, ITGB1BP1, ITGB2,
ITGB3BP, ITGB4, ITGB5, ITGB7, ITIH2, ITIH3, ITK, ITM2B, ITM2C, ITPA, ITPK1, ITPKA, ITPKC, ITPR1, ITPR1-DT, ITPR2, ITPR3, ITPRID2, ITPRIP, ITPRIPL1, ITPRIPL2, ITSN1, ITSN2, IVD, IVNS1ABP,
IWS1, IZUMO4, JADE1, JADE2, JADE3, JAG1, JAG2, JAGN1, JAK1, JAK2, JAK3, JAM3, JARID2, JARID2-AS1, JDP2, JKAMP, JMJD1C, JMJD1C-AS1, JMJD4, JMJD6, JMJD7, JMJD7-PLA2G4B, JMJD8, JMY, JOSD1,
JOSD2, JPT1, JPT2, JPX, JRK, JRKL, JSRP1, JTB, JTB-DT, JUN, JUNB, JUND, JUP, KALRN, KANK1, KANK1-AS1, KANK2, KANK4, KANSL1, KANSL1-AS1, KANSL1L, KANSL2, KANSL3, KANTR, KARS1,
KAT14, KAT2A, KAT2B, KAT5, KAT6A, KAT6B, KAT7, KAT8, KATNA1, KATNAL1, KATNAL2, KATNB1, KATNBL1, KATNIP, KAZALD1, KAZALD1-DT, KAZN, KBTBD11-OT1, KBTBD2, KBTBD3, KBTBD4, KBTBD6, KBTBD6-DT, KBTBD7, KCMF1,
KCNAB2, KCNC3, KCNG3, KCNH1, KCNH5, KCNIP2-AS1, KCNJ10, KCNJ11, KCNK1, KCNK13, KCNK5, KCNQ1OT1, KCNS3, KCNT1, KCTD10, KCTD11, KCTD13, KCTD14, KCTD15, KCTD16, KCTD17, KCTD18, KCTD19, KCTD2, KCTD20,
KCTD21, KCTD21-AS1, KCTD3, KCTD5, KCTD6, KCTD7, KCTD9, KDELR1, KDELR2, KDELR3, KDF1, KDM1A, KDM1B, KDM2A, KDM2B, KDM3A, KDM3B, KDM4A, KDM4B, KDM4C, KDM4D, KDM5B, KDM5C, KDM5D, KDM6A,
KDM6B, KDM7A, KDM7A-DT, KDM8, KDSR, KDSR-DT, KEAP1, KGD4, KHDC1, KHDC4, KHDRBS1, KHDRBS3, KHK, KHNYN, KHSRP, KIAA0232, KIAA0319L, KIAA0513, KIAA0586, KIAA0753, KIAA0825, KIAA0930, KIAA1143, KIAA1191, KIAA1217,
KIAA1328, KIAA1549, KIAA1586, KIAA1671, KIAA1958, KIAA2013, KICS2, KIDINS220, KIF11, KIF12, KIF13A, KIF13B, KIF14, KIF15, KIF16B, KIF17, KIF18A, KIF18B, KIF1B, KIF1C, KIF20A, KIF20B, KIF21A, KIF21B, KIF22,
KIF23, KIF23-AS1, KIF27, KIF2A, KIF2C, KIF3A, KIF3C, KIF4A, KIF5A, KIF5B, KIF6, KIF9, KIFAP3, KIFBP, KIFC1, KIFC2, KIFC3, KIN, KISS1R, KITLG, KIZ, KLB, KLC1, KLC2, KLC4,
KLF10, KLF11, KLF13, KLF15, KLF16, KLF2, KLF2-DT, KLF3, KLF6, KLF7, KLHDC1, KLHDC10, KLHDC2, KLHDC3, KLHDC4, KLHDC7A, KLHDC8B, KLHDC9, KLHL11, KLHL12, KLHL15, KLHL17, KLHL18, KLHL2, KLHL20,
KLHL21, KLHL22, KLHL24, KLHL25, KLHL26, KLHL27, KLHL28, KLHL29, KLHL32, KLHL36, KLHL42, KLHL5, KLHL7, KLHL8, KLHL9, KLK2, KLK5, KLLN, KLRG1, KMO, KMT2A, KMT2B, KMT2C, KMT2D, KMT2E,
KMT5A, KMT5B, KMT5C, KNL1, KNOP1, KNSTRN, KNTC1, KPNA1, KPNA2, KPNA4, KPNA5, KPNA6, KPNB1, KPNB1-DT, KPTN, KRABD2, KRABD3, KRABD4, KRABD5, KRAS, KRCC1, KREMEN1, KREMEN2, KRI1, KRIT1,
KRR1, KRT10, KRT10-AS1, KRT18, KRT19, KRT8, KRT8P12, KRTAP5-14P, KRTAP5-AS1, KRTCAP2, KSR1, KSR2, KTI12, KTN1, KTN1-AS1, KXD1, KYAT1, KYAT3, KYNU, L2HGDH, L3HYPDH, L3MBTL1, L3MBTL2, L3MBTL3, LACC1,
LACTB, LACTB2, LACTB2-AS1, LACTBL1, LAD1, LAIR1, LAMA3, LAMA5, LAMB1, LAMB2, LAMC1, LAMP1, LAMP2, LAMTOR1, LAMTOR2, LAMTOR3, LAMTOR4, LAMTOR5, LAMTOR5-AS1, LANCL1, LANCL2, LAP3, LAPTM4B, LARGE1, LARGE1-AS1,
LARGE2, LARP1, LARP1B, LARP4, LARP4B, LARP4B-DT, LARP7, LARS1, LARS2, LAS1L, LASP1, LAT2, LATS1, LATS2, LBH, LBHD1, LBHD2, LBR, LBX2, LBX2-AS1, LCA5, LCA5L, LCAT, LCDR, LCIIAR,
LCK, LCLAT1, LCMT1, LCMT1-AS1, LCN12, LCN15, LCN2, LCOR, LCORL, LDAF1, LDAH, LDB1, LDHA, LDHD, LDLR, LDLRAD1, LDLRAD4, LDLRAP1, LEAP2, LEF1, LEF1-AS1, LEKR1, LEMD1, LEMD2, LEMD3,
LENG8, LENG8-AS1, LENG9, LEO1, LEPR, LEPROT, LEPROTL1, LETM1, LETM2, LETMD1, LFNG, LGALS1, LGALS3, LGALS3BP, LGALS8, LGALS8-AS1, LGALSL, LGMN, LGR4, LGR4-AS1, LGR5, LHFPL2, LHPP, LHX4, LHX6,
LIAS, LIAT1, LIF, LIFR, LIFR-AS1, LIG1, LIG3, LIG4, LIMA1, LIMD1, LIMD2, LIME1, LIMK1, LIMK2, LIMS1, LIMS2, LIN28B, LIN28B-AS1, LIN37, LIN52, LIN54, LIN7A, LIN7B, LIN7C, LIN9,
LINC-PINT, LINC00189, LINC00240, LINC00242, LINC00261, LINC00327, LINC00339, LINC00355, LINC00466, LINC00467, LINC00471, LINC00479, LINC00574, LINC00607, LINC00612, LINC00620, LINC00629, LINC00652, LINC00654, LINC00662, LINC00667, LINC00680, LINC00689, LINC00847, LINC00857,
LINC00862, LINC00863, LINC00870, LINC00881, LINC00886, LINC00896, LINC00910, LINC00933, LINC00939, LINC00958, LINC00964, LINC01012, LINC01022, LINC01029, LINC01089, LINC01124, LINC01126, LINC01128, LINC01132, LINC01134, LINC01143, LINC01144, LINC01145, LINC01169, LINC01191,
LINC01194, LINC01270, LINC01271, LINC01273, LINC01275, LINC01276, LINC01278, LINC01285, LINC01287, LINC01291, LINC01315, LINC01359, LINC01399, LINC01409, LINC01426, LINC01431, LINC01441, LINC01492, LINC01547, LINC01558, LINC01569, LINC01572, LINC01607, LINC01623, LINC01635,
LINC01639, LINC01703, LINC01770, LINC01775, LINC01778, LINC01780, LINC01843, LINC01844, LINC01852, LINC01962, LINC01970, LINC01979, LINC02008, LINC02014, LINC02018, LINC02028, LINC02139, LINC02154, LINC02166, LINC02175, LINC02226, LINC02249, LINC02259, LINC02280, LINC02288,
LINC02321, LINC02352, LINC02356, LINC02363, LINC02410, LINC02432, LINC02453, LINC02476, LINC02482, LINC02506, LINC02525, LINC02569, LINC02577, LINC02583, LINC02593, LINC02609, LINC02611, LINC02614, LINC02684, LINC02709, LINC02722, LINC02766, LINC02777, LINC02846, LINC02851,
LINC02860, LINC02901, LINC02980, LINC02981, LINC02983, LINC02987, LINC03009, LINC03011, LINC03014, LINC03034, LINC03064, LINC03065, LINC03100, LINC03143, LINC03146, LINC03235, LINGO1, LINS1, LIPA, LIPT1, LIPT2, LITAF, LITATS1, LIX1L, LIX1L-AS1,
LLGL1, LLGL2, LLPH, LLPH-DT, LMAN1, LMAN2, LMAN2L, LMBR1, LMBR1L, LMBRD1, LMBRD2, LMCD1, LMF1, LMF2, LMLN, LMNA, LMNB1, LMNB1-DT, LMNTD2, LMO4, LMO7, LMO7-AS1, LMTK1, LMTK2, LNC-LBCS,
LNCATV, LNCOC1, LNCTAM34A, LNP1, LNPEP, LNPK, LOC100130612, LOC100288637, LOC100289230, LOC100289518, LOC100419928, LOC100420864, LOC100422399, LOC100505942, LOC100505985, LOC100506235, LOC100507053, LOC100507250, LOC100652758, LOC100996437, LOC100996660, LOC101926907, LOC101927259, LOC101927572, LOC101927609,
LOC101927687, LOC101927702, LOC101927822, LOC101927993, LOC101928008, LOC101928053, LOC101928450, LOC101928565, LOC101929270, LOC101929408, LOC101929536, LOC101929566, LOC101929609, LOC101930100, LOC102723324, LOC102724023, LOC102724159, LOC105274304, LOC105369147, LOC105369167, LOC105369728, LOC105369885, LOC105369908, LOC105370103, LOC105370532,
LOC105370921, LOC105371062, LOC105371083, LOC105371240, LOC105371430, LOC105371824, LOC105372165, LOC105372295, LOC105372430, LOC105372480, LOC105372705, LOC105372710, LOC105374655, LOC105375523, LOC105375743, LOC105376060, LOC105376944, LOC105377134, LOC105377155, LOC105377329, LOC105379109, LOC105379327, LOC107984643, LOC107984948, LOC107985532,
LOC107986277, LOC115308161, LOC122526780, LOC124900193, LOC124900217, LOC124900265, LOC124900275, LOC124900305, LOC124900339, LOC124900367, LOC124900372, LOC124900430, LOC124901355, LOC124901405, LOC124902108, LOC124902280, LOC124902453, LOC124902769, LOC124903031, LOC124903257, LOC124903567, LOC124903629, LOC124903667, LOC124903670, LOC124903852,
LOC124903931, LOC124904039, LOC124904048, LOC124904072, LOC124904154, LOC124904411, LOC124904522, LOC124904631, LOC124904642, LOC124904695, LOC124904715, LOC124904795, LOC124904890, LOC124904917, LOC124905068, LOC124905119, LOC124906712, LOC124907725, LOC124909425, LOC127814295, LOC388282, LOC389602, LOC400026, LOC780529, LOH12CR2,
LONP1, LONP2, LONRF1, LONRF3, LOX, LOXL3, LPAR6, LPCAT1, LPCAT2, LPCAT3, LPCAT4, LPGAT1, LPGAT1-AS1, LPIN1, LPIN2, LPIN3, LPP, LPP-AS2, LPXN, LRATD1, LRATD2, LRBA, LRCH1, LRCH3, LRCH4,
LRFN3, LRFN4, LRG1, LRIF1, LRIG1, LRIG2, LRIG2-DT, LRP1, LRP10, LRP11, LRP12, LRP2BP, LRP3, LRP4-AS1, LRP5, LRP5L, LRP6, LRP8, LRPAP1, LRPPRC, LRR1, LRRC1, LRRC14, LRRC20, LRRC23,
LRRC24, LRRC27, LRRC28, LRRC3, LRRC3-DT, LRRC36, LRRC37A3, LRRC37A5P, LRRC37A6P, LRRC37B, LRRC40, LRRC41, LRRC42, LRRC45, LRRC46, LRRC47, LRRC49, LRRC51, LRRC56, LRRC57, LRRC58, LRRC59, LRRC61, LRRC75B, LRRC8A,
LRRC8B, LRRC8C, LRRC8C-DT, LRRC8D, LRRC8E, LRRC9, LRRCC1, LRRD1, LRRFIP1, LRRFIP2, LRRIQ3, LRSAM1, LRWD1, LSAMP, LSG1, LSM1, LSM10, LSM11, LSM14A, LSM14B, LSM2, LSM4, LSM5, LSM6, LSM7,
LSM8, LSP1P4, LSR, LSS, LTA4H, LTAP1, LTB4R2, LTBP3, LTBP4, LTBR, LTN1, LTO1, LTV1, LUC7L, LUC7L2, LUC7L3, LUCAT1, LURAP1L, LUZP1, LY6E, LY6G6F, LY6S-AS1, LYAR, LYL1, LYN,
LYNX1, LYPD5, LYPLA1, LYPLA2, LYPLAL1, LYPLAL1-DT, LYRM1, LYRM2, LYRM4, LYRM7, LYRM9, LYSET, LYSMD2, LYSMD3, LYSMD4, LYST, LYZ, LZIC, LZTFL1, LZTR1, LZTS2, LZTS3, M6PR, MAB21L4, MACF1,
MACIR, MACO1, MACROD1, MACROH2A1, MACROH2A2, MAD1L1, MAD2L1, MAD2L1BP, MAD2L2, MADCAM1, MADD, MAEA, MAF1, MAFA, MAFB, MAFF, MAFG, MAFK, MAFTRR, MAGED1, MAGED2, MAGEF1, MAGI1, MAGI2, MAGI2-AS3,
MAGI3, MAGIX, MAGOH, MAGOH-DT, MAGOHB, MAGT1, MAHAC, MAIP1, MAK16, MAL2, MALAT1, MALSU1, MALT1, MAML1, MAML3, MAMSTR, MAN1A1, MAN1A2, MAN1B1, MAN1B1-DT, MAN1C1, MAN2A1, MAN2A2, MAN2B1, MAN2B2,
MAN2C1, MANBA, MANBAL, MANEA, MANEA-DT, MANEAL, MANF, MANSC1, MAOA, MAOB, MAP1A, MAP1B, MAP1LC3B, MAP1S, MAP2K1, MAP2K2, MAP2K3, MAP2K4, MAP2K5, MAP2K5-DT, MAP2K6, MAP2K7, MAP3K1, MAP3K10, MAP3K11,
MAP3K12, MAP3K13, MAP3K14, MAP3K15, MAP3K2, MAP3K2-DT, MAP3K20, MAP3K3, MAP3K4, MAP3K7, MAP3K8, MAP3K9, MAP3K9-DT, MAP4, MAP4K1, MAP4K2, MAP4K3, MAP4K3-DT, MAP4K4, MAP4K5, MAP7-AS1, MAP7D1, MAP7D2, MAP7D3, MAPDA,
MAPK1, MAPK12, MAPK13, MAPK14, MAPK1IP1L, MAPK3, MAPK6, MAPK6-DT, MAPK7, MAPK8, MAPK8IP3, MAPK9, MAPK9-DT, MAPKAP1, MAPKAPK2, MAPKAPK3, MAPKAPK5, MAPKAPK5-AS1, MAPKBP1, MAPRE1, MAPRE2, MAPT, MARCHF10, MARCHF2, MARCHF3,
MARCHF5, MARCHF6, MARCHF6-DT, MARCHF7, MARCHF8, MARCHF9, MARCKS, MARF1, MARK2, MARK3, MARK4, MARS1, MARS2, MARVELD1, MARVELD2, MASP2, MAST1, MAST2, MAST3, MAST4, MASTL, MAT1A, MAT2A, MAT2B, MATCAP1,
MATCAP2, MATK, MATN1, MATN1-AS1, MATN3, MATR3, MAU2, MAVS, MAX, MAZ, MBD1, MBD2, MBD3, MBD3L1, MBD4, MBD5, MBD6, MBIP, MBL2, MBLAC1, MBLAC2, MBNL1, MBNL3, MBOAT1, MBOAT2,
MBOAT7, MBP, MBTD1, MBTPS1, MBTPS2, MCAM, MCAT, MCCC1, MCCC2, MCEE, MCF2L, MCF2L2, MCFD2, MCIDAS, MCL1, MCM10, MCM2, MCM3, MCM3AP, MCM3AP-AS1, MCM4, MCM5, MCM6, MCM7, MCM8,
MCM8-AS1, MCM9, MCMBP, MCMDC2, MCOLN1, MCPH1, MCPH1-DT, MCRIP1, MCRIP2, MCRS1, MCTP1, MCTP2, MCTS1, MCTS2, MCU, MCUB, MCUR1, MDC1, MDH1, MDH1B, MDH2, MDK, MDM2, MDM4, MDN1,
MDP1, ME1, ME2, MEA1, MEAF6, MEAK7, MECOM, MECP2, MECR, MED1, MED10, MED11, MED12, MED13, MED13L, MED14, MED15, MED16, MED17, MED18, MED19, MED20, MED21, MED22, MED23,
MED24, MED25, MED26, MED27, MED28, MED28-DT, MED29, MED30, MED31, MED4, MED6, MED7, MED8, MED9, MEF2A, MEF2C, MEF2C-AS1, MEF2D, MEGF8, MEGF9, MEIG1, MEIOB, MEIS1, MEIS2, MELK,
MELTF, MELTF-AS1, MEMO1, MEMO1P4, MEN1, MEPCE, MERTK, MESD, MESP1, MESP2, MEST, MET, METAP1, METAP1D, METAP2, Metazoa_SRP, METRN, METRNL, METTL1, METTL13, METTL14, METTL14-DT, METTL15, METTL16, METTL17,
METTL18, METTL21A, METTL22, METTL23, METTL25, METTL25B, METTL26, METTL27, METTL2A, METTL2B, METTL3, METTL4, METTL5, METTL6, METTL8, METTL9, MEX3A, MEX3B, MEX3C, MEX3D, MFAP1, MFAP3, MFF, MFF-DT, MFGE8,
MFN1, MFN2, MFNG, MFSD1, MFSD11, MFSD12, MFSD2B, MFSD6, MFSD8, MGA, MGAT1, MGAT2, MGAT4A, MGAT4B, MGAT5, MGC16275, MGME1, MGMT, MGRN1, MGST1, MGST2, MGST3, MHENCR, MIA2, MIA2-AS1,
MIA3, MIB1, MIB2, MICA, MICAL1, MICAL2, MICAL3, MICALL1, MICALL2, MICB, MICOS10, MICOS10-DT, MICOS13, MICU1, MICU2, MICU3, MID1IP1, MIDEAS, MIDEAS-AS1, MIDN, MIEF1, MIEF2, MIEN1, MIER1, MIER2,
MIER3, MIF, MIF4GD, MIF4GD-DT, MIGA1, MIGA2, MIIP, MILIP, MIMS1, MIMS2, MIMT1, MINCR, MINDY1, MINDY2, MINDY2-DT, MINDY3, MINK1, MINPP1, MIOS, MIOX, MIPEP, MIPEPP3, MIPOL1, MIR100HG, MIR103A1,
MIR1245A, MIR1289-1, MIR1302-3, MIR130AHG, MIR132, MIR133A1HG, MIR142HG, MIR145, MIR146B, MIR153-1, MIR1538, MIR17HG, MIR190B, MIR191, MIR1915, MIR1915HG, MIR193A, MIR193BHG, MIR194-2HG, MIR199B, MIR210, MIR210HG, MIR2113HG, MIR212, MIR219A1,
MIR22HG, MIR301B, MIR3124, MIR3131, MIR3142HG, MIR3143, MIR3153, MIR3154, MIR3176, MIR3178, MIR3180-5, MIR3181, MIR3187, MIR3188, MIR3189, MIR3190, MIR3193, MIR3195, MIR320A, MIR345, MIR34AHG, MIR3613, MIR3622B, MIR3659HG, MIR3661,
MIR3678, MIR375, MIR378A, MIR378D2HG, MIR3912, MIR3913-1, MIR3928, MIR3936HG, MIR4258, MIR4434, MIR4449, MIR4453HG, MIR4458HG, MIR4470, MIR4479, MIR4487, MIR4492, MIR4497, MIR4505, MIR4512, MIR4515, MIR4519, MIR4521, MIR4522, MIR4525,
MIR4530, MIR4638, MIR4664, MIR4665, MIR4673, MIR4692, MIR4710, MIR4716, MIR4727, MIR4733, MIR4734, MIR4754, MIR4757, MIR4767, MIR4999, MIR5087, MIR5091, MIR5188, MIR548AL, MIR548AW, MIR5588, MIR5695, MIR5696, MIR5707, MIR574,
MIR6077, MIR6081, MIR6089, MIR616, MIR638, MIR6737, MIR6779, MIR6781, MIR6790, MIR6821, MIR6853, MIR7155, MIR760, MIR762, MIR762HG, MIR7845, MIR9-1HG, MIR933, MIRLET7I, MIRLET7IHG, MIS12, MIS18A, MIS18BP1, MISFA, MISO1,
MISP3, MITD1, MITF, MIX23, MIXL1, MKI67, MKKS, MKLN1, MKLN1-AS, MKNK1, MKNK2, MKRN1, MKRN2, MKRN3, MKS1, MLEC, MLF2, MLH1, MLH3, MLKL, MLLT1, MLLT10, MLLT6, MLNR, MLPH,
MLST8, MLX, MLXIP, MLXIPL, MLYCD, MMAB, MMACHC, MMADHC, MMD, MMGT1, MMP11, MMP14, MMP15, MMP17, MMP24OS, MMS19, MMS22L, MMUT, MNAT1, MND1, MNMIP1, MNT, MNX1, MOAP1, MOB1A,
MOB1B, MOB3A, MOB3C, MOB4, MOCOS, MOCS1, MOCS2, MOCS2-DT, MOCS3, MOGAT1, MOGAT2, MOGAT3, MOGS, MOK, MON1A, MON1B, MON2, MORC2, MORC3, MORC4, MORF4L1, MORF4L2, MORN1, MORN2, MORN4,
MORN5, MOSMO, MOSPD1, MOSPD2, MOSPD3, MOV10, MOV10L1, MPC1, MPC2, MPDU1, MPDU1-AS1, MPDZ, MPG, MPHOSPH10, MPHOSPH6, MPHOSPH8, MPI, MPLKIP, MPND, MPP1, MPP3, MPPE1, MPRIP, MPST, MPV17
